Transcription factor: HAC1 (transcription factor HAC1) (part 2 of 4)
Species: Saccharomyces cerevisiae
Database: TFLink, small-scale evidence

Targets, continued:
- LYS20 (homocitrate synthase LYS20): footprinting,full identification by RNA sequencing [Yeastract]; PMID 30016623, 24170807
- TCD1 (tRNA threonylcarbamoyladenosine dehydratase): footprinting,full identification by RNA sequencing [Yeastract]; PMID 30016623, 24170807
- PUG1: footprinting [Yeastract]; PMID 30016623, 24170807
- YLR030W (uncharacterized protein): footprinting,full identification by RNA sequencing [Yeastract]; PMID 30016623, 24170807
- AI1: footprinting [Yeastract]; PMID 30016623, 24170807
- YAR068W: array technology/partial DNA sequence identification by hybridization,footprinting,full identification by RNA sequencing [Yeastract]; PMID 24170807, 30016623, 16880382, 16371132
- IMA2 (oligo-1,6-glucosidase IMA2): footprinting [Yeastract]; PMID 30016623, 24170807
- YNR065C: footprinting [Yeastract]; PMID 30016623, 24170807
- YNR068C: footprinting,full identification by RNA sequencing [Yeastract]; PMID 30016623, 24170807
- HXK1: array technology/partial DNA sequence identification by hybridization,footprinting,full identification by RNA sequencing [Yeastract]; PMID 24170807, 30016623, 16880382
- GPI16: footprinting,full identification by RNA sequencing [Yeastract]; PMID 30016623, 24170807
- FSH1: array technology/partial DNA sequence identification by hybridization,footprinting,full identification by RNA sequencing [Yeastract]; PMID 24170807, 30016623, 16880382
- MET17: array technology/partial DNA sequence identification by hybridization,footprinting,full identification by RNA sequencing [Yeastract]; PMID 30016623, 24170807, 16371132
- NEJ1: footprinting,full identification by RNA sequencing [Yeastract]; PMID 30016623, 24170807
- GGC1: array technology/partial DNA sequence identification by hybridization,footprinting,full identification by RNA sequencing [Yeastract]; PMID 24170807, 30016623, 16880382
- STP2: footprinting,full identification by RNA sequencing [Yeastract]; PMID 30016623, 24170807
- GCD10 (tRNA 1-methyladenosine methyltransferase subunit GCD10): footprinting,full identification by RNA sequencing [Yeastract]; PMID 30016623, 24170807
- FYV1: footprinting [Yeastract]; PMID 30016623, 24170807
- CPA1: footprinting,full identification by RNA sequencing [Yeastract]; PMID 30016623, 24170807
- PLB2: footprinting,full identification by RNA sequencing [Yeastract]; PMID 30016623, 24170807
- GRE3 (trifunctional aldehyde reductase/xylose reductase/glucose 1-dehydrogenase (NADP(+))): footprinting,full identification by RNA sequencing [Yeastract]; PMID 30016623, 24170807
- HRD3: footprinting,full identification by RNA sequencing [Yeastract]; PMID 30016623, 24170807
- GAL83: reverse transcription pcr,western blot [Yeastract]; PMID 24170807, 28429799
- ABP140: footprinting,full identification by RNA sequencing [Yeastract]; PMID 30016623, 24170807
- MND1: footprinting,full identification by RNA sequencing [Yeastract]; PMID 30016623, 24170807
- YOR389W (uncharacterized protein): footprinting [Yeastract]; PMID 30016623, 24170807
- BFR1: array technology/partial DNA sequence identification by hybridization,footprinting,full identification by RNA sequencing [Yeastract]; PMID 30016623, 24170807, 16371132
- FUS1: footprinting,full identification by RNA sequencing [Yeastract]; PMID 30016623, 24170807
- CWP2 (Cwp2p): array technology/partial DNA sequence identification by hybridization,footprinting,full identification by RNA sequencing [Yeastract]; PMID 24170807, 30016623, 16880382
- ERC1 (Erc1p): footprinting,full identification by RNA sequencing [Yeastract]; PMID 30016623, 24170807
- YDR246W-A: footprinting [Yeastract]; PMID 30016623, 24170807
- YBL111C: footprinting [Yeastract]; PMID 30016623, 24170807
- YGR161W-C: footprinting,full identification by RNA sequencing [Yeastract]; PMID 25275008, 30016623, 24170807
- OAC1: array technology/partial DNA sequence identification by hybridization,footprinting,full identification by RNA sequencing [Yeastract]; PMID 30016623, 24170807, 16371132
- COS10: array technology/partial DNA sequence identification by hybridization,footprinting,full identification by RNA sequencing [Yeastract]; PMID 30016623, 24170807, 16371132
- FZF1: footprinting,full identification by RNA sequencing [Yeastract]; PMID 30016623, 24170807
- PTC7: footprinting,full identification by RNA sequencing [Yeastract]; PMID 30016623, 24170807
- GAP1: footprinting [Yeastract]; PMID 30016623, 24170807
- ARI1: footprinting,full identification by RNA sequencing [Yeastract]; PMID 30016623, 24170807
- PDR8 (Pdr8p): footprinting,full identification by RNA sequencing [Yeastract]; PMID 30016623, 24170807
- AUA1: footprinting,full identification by RNA sequencing [Yeastract]; PMID 30016623, 24170807
- ZAP1: footprinting,full identification by RNA sequencing [Yeastract]; PMID 30016623, 24170807
- ICS3: footprinting,full identification by RNA sequencing [Yeastract]; PMID 30016623, 24170807
- RPL7A: footprinting,full identification by RNA sequencing [Yeastract]; PMID 30016623, 24170807
- BIO2: footprinting,full identification by RNA sequencing [Yeastract]; PMID 30016623, 24170807
- UGA1: footprinting [Yeastract]; PMID 30016623, 24170807
- ATF1: footprinting [Yeastract]; PMID 30016623, 24170807
- DPM2: footprinting,full identification by RNA sequencing [Yeastract]; PMID 25275008, 30016623, 24170807
- YRF1-8: footprinting [Yeastract]; PMID 30016623, 24170807
- ULA1: footprinting,full identification by RNA sequencing [Yeastract]; PMID 30016623, 24170807
- ASN1: footprinting,full identification by RNA sequencing [Yeastract]; PMID 30016623, 24170807
- MSC7: footprinting,full identification by RNA sequencing [Yeastract]; PMID 30016623, 24170807
- ZPS1: array technology/partial DNA sequence identification by hybridization,footprinting,full identification by RNA sequencing [Yeastract]; PMID 24170807, 30016623, 16880382
- WIP1: footprinting,full identification by RNA sequencing [Yeastract]; PMID 30016623, 24170807
- SUT2: footprinting [Yeastract]; PMID 30016623, 24170807
- MGR1: array technology/partial DNA sequence identification by hybridization,footprinting,full identification by RNA sequencing [Yeastract]; PMID 24170807, 30016623, 16880382, 16371132
- ECM11: footprinting,full identification by RNA sequencing [Yeastract]; PMID 30016623, 24170807
- CRC1: footprinting [Yeastract]; PMID 30016623, 24170807
- MEP3 (ammonium permease MEP3): footprinting [Yeastract]; PMID 30016623, 24170807
- THI74: footprinting [Yeastract]; PMID 30016623, 24170807
- KAR5: footprinting [Yeastract]; PMID 30016623, 24170807
- PBI2 (Pbi2p): array technology/partial DNA sequence identification by hybridization,footprinting,full identification by RNA sequencing [Yeastract]; PMID 24170807, 30016623, 16880382, 16371132
- GRX8: footprinting [Yeastract]; PMID 30016623, 24170807
- YLR157C-B: footprinting [Yeastract]; PMID 30016623, 24170807
- CWC21: footprinting,full identification by RNA sequencing [Yeastract]; PMID 30016623, 24170807
- IDP2: footprinting [Yeastract]; PMID 30016623, 24170807
- TIM10: footprinting,full identification by RNA sequencing [Yeastract]; PMID 30016623, 24170807
- USA1 (Usa1p): footprinting,full identification by RNA sequencing [Yeastract]; PMID 30016623, 24170807
- ICL2 (methylisocitrate lyase ICL2): footprinting,full identification by RNA sequencing [Yeastract]; PMID 30016623, 24170807
- HXT9: array technology/partial DNA sequence identification by hybridization,footprinting,full identification by RNA sequencing [Yeastract]; PMID 24170807, 30016623, 16880382
- MPH1: footprinting,full identification by RNA sequencing [Yeastract]; PMID 30016623, 24170807
- DAL5: footprinting [Yeastract]; PMID 30016623, 24170807
- PMI40: footprinting,full identification by RNA sequencing [Yeastract]; PMID 25275008, 30016623, 24170807
- YGR038C-B: footprinting,full identification by RNA sequencing [Yeastract]; PMID 30016623, 24170807
- APE4: footprinting,full identification by RNA sequencing [Yeastract]; PMID 30016623, 24170807
- GIP1 (protein phosphatase regulator GIP1): footprinting,full identification by RNA sequencing [Yeastract]; PMID 25275008, 30016623, 24170807
- MRH1: footprinting,full identification by RNA sequencing [Yeastract]; PMID 30016623, 24170807
- JEM1: array technology/partial DNA sequence identification by hybridization,footprinting,full identification by RNA sequencing [Yeastract]; PMID 25275008, 30016623, 24237754, 24170807
- IGD1: array technology/partial DNA sequence identification by hybridization,footprinting [Yeastract]; PMID 24170807, 30016623, 16880382
- RGI1: footprinting [Yeastract]; PMID 30016623, 24170807
- TDA3 (Tda3p): footprinting,full identification by RNA sequencing [Yeastract]; PMID 30016623, 24170807
- STE2: footprinting,full identification by RNA sequencing [Yeastract]; PMID 30016623, 24170807
- MRX9: footprinting,full identification by RNA sequencing [Yeastract]; PMID 30016623, 24170807
- SMN1: footprinting,full identification by RNA sequencing [Yeastract]; PMID 30016623, 24170807
- EMI2: footprinting,full identification by RNA sequencing [Yeastract]; PMID 30016623, 24170807
- SFB2: footprinting,full identification by RNA sequencing [Yeastract]; PMID 30016623, 24170807
- MET3: footprinting [Yeastract]; PMID 30016623, 24170807
- YHR022C (uncharacterized protein): footprinting,full identification by RNA sequencing [Yeastract]; PMID 30016623, 24170807
- ACB1: array technology/partial DNA sequence identification by hybridization,footprinting,full identification by RNA sequencing [Yeastract]; PMID 30016623, 24170807, 16371132
- YMR175W-A: footprinting [Yeastract]; PMID 30016623, 24170807
- SPS4: footprinting,full identification by RNA sequencing [Yeastract]; PMID 30016623, 24170807
- TFS1: footprinting [Yeastract]; PMID 30016623, 24170807
- PHO5: array technology/partial DNA sequence identification by hybridization,footprinting [Yeastract]; PMID 30016623, 20385592, 24170807, 16371132
- PDR15: footprinting [Yeastract]; PMID 30016623, 24170807
- REV1: footprinting [Yeastract]; PMID 30016623, 24170807
- GAL4: footprinting,full identification by RNA sequencing [Yeastract]; PMID 30016623, 24170807
- VAM3: footprinting,full identification by RNA sequencing [Yeastract]; PMID 30016623, 24170807
- PDI1: array technology/partial DNA sequence identification by hybridization,electrophoretic mobility shift assay,footprinting,full identification by RNA sequencing,northern blot [Yeastract]; PMID 9545334, 16371132, 30016623, 9348528, 24170807
- LAG1: footprinting,full identification by RNA sequencing [Yeastract]; PMID 30016623, 24170807
- SPI1: footprinting,full identification by RNA sequencing [Yeastract]; PMID 30016623, 24170807
- SGA1: footprinting,full identification by RNA sequencing [Yeastract]; PMID 25275008, 30016623, 24170807
- HOM3: footprinting,full identification by RNA sequencing [Yeastract]; PMID 30016623, 24170807
- PTP3: footprinting [Yeastract]; PMID 30016623, 24170807
- YLR046C: footprinting,full identification by RNA sequencing [Yeastract]; PMID 30016623, 24170807
- YJL218W: footprinting,full identification by RNA sequencing [Yeastract]; PMID 30016623, 24170807
- CTF8: footprinting [Yeastract]; PMID 30016623, 24170807
- YIL001W: footprinting,full identification by RNA sequencing [Yeastract]; PMID 30016623, 24170807
- EFM1: footprinting [Yeastract]; PMID 30016623, 24170807
- YHR020W: footprinting,full identification by RNA sequencing [Yeastract]; PMID 30016623, 24170807
- YJL107C: footprinting,full identification by RNA sequencing [Yeastract]; PMID 30016623, 24170807
- HRI1: footprinting,full identification by RNA sequencing [Yeastract]; PMID 30016623, 24170807
- SOH1: array technology/partial DNA sequence identification by hybridization,footprinting,full identification by RNA sequencing [Yeastract]; PMID 30016623, 24170807, 16371132
- JEN1: array technology/partial DNA sequence identification by hybridization,footprinting [Yeastract]; PMID 24170807, 30016623, 16880382
- MSB2: array technology/partial DNA sequence identification by hybridization,footprinting,full identification by RNA sequencing [Yeastract]; PMID 24170807, 30016623, 16880382
- PMT1 (dolichyl-phosphate-mannose-protein mannosyltransferase PMT1): array technology/partial DNA sequence identification by hybridization,footprinting,full identification by RNA sequencing [Yeastract]; PMID 30016623, 24170807, 16371132
- DCD1: footprinting,full identification by RNA sequencing [Yeastract]; PMID 30016623, 24170807
- DMC1 (recombinase DMC1): footprinting [Yeastract]; PMID 30016623, 24170807
- SSZ1: footprinting,full identification by RNA sequencing [Yeastract]; PMID 30016623, 24170807
- FUN19: footprinting [Yeastract]; PMID 30016623, 24170807
- YDL124W: array technology/partial DNA sequence identification by hybridization,footprinting,full identification by RNA sequencing [Yeastract]; PMID 25275008, 30016623, 24170807, 16371132
- YIL108W: array technology/partial DNA sequence identification by hybridization,footprinting,full identification by RNA sequencing [Yeastract]; PMID 30016623, 24170807, 16371132
- MPD2 (protein disulfide isomerase MPD2): footprinting,full identification by RNA sequencing [Yeastract]; PMID 30016623, 24170807
- PMT5: footprinting,full identification by RNA sequencing [Yeastract]; PMID 30016623, 24170807
- MBB1: footprinting [Yeastract]; PMID 30016623, 24170807
- STR3: footprinting,full identification by RNA sequencing [Yeastract]; PMID 30016623, 24170807
- FYV12 (Fyv12p): footprinting,full identification by RNA sequencing [Yeastract]; PMID 30016623, 24170807
- PGM2: footprinting,full identification by RNA sequencing [Yeastract]; PMID 30016623, 24170807
- YOR302W: footprinting,full identification by RNA sequencing [Yeastract]; PMID 30016623, 24170807
- FLO1: footprinting,full identification by RNA sequencing [Yeastract]; PMID 30016623, 24170807
- YPL277C: footprinting,full identification by RNA sequencing [Yeastract]; PMID 30016623, 24170807
- AGA2: array technology/partial DNA sequence identification by hybridization,footprinting,full identification by RNA sequencing [Yeastract]; PMID 24170807, 30016623, 16880382
- GAA1: footprinting [Yeastract]; PMID 30016623, 24170807
- AIM17: footprinting,full identification by RNA sequencing [Yeastract]; PMID 30016623, 24170807
- BI3: footprinting [Yeastract]; PMID 30016623, 24170807
- SEC16: footprinting [Yeastract]; PMID 30016623, 24170807
- GTO1: footprinting [Yeastract]; PMID 30016623, 24170807
- HXT11: array technology/partial DNA sequence identification by hybridization,footprinting,full identification by RNA sequencing [Yeastract]; PMID 24170807, 25275008, 30016623, 16880382
- YPS1: array technology/partial DNA sequence identification by hybridization,footprinting,full identification by RNA sequencing [Yeastract]; PMID 30016623, 24170807, 16371132
- YFL040W: footprinting,full identification by RNA sequencing [Yeastract]; PMID 25275008, 30016623, 24170807
- TY1A-GR3: footprinting,full identification by RNA sequencing [Yeastract]; PMID 30016623, 24170807
- PHM8: footprinting,full identification by RNA sequencing [Yeastract]; PMID 30016623, 24170807
- ERV29: array technology/partial DNA sequence identification by hybridization,footprinting,full identification by RNA sequencing,tag visualisation by fluorescence [Yeastract]; PMID 24722431, 16371132, 30016623, 24170807, 24237754
- SLZ1: footprinting [Yeastract]; PMID 30016623, 24170807
- PYK2: footprinting,full identification by RNA sequencing [Yeastract]; PMID 30016623, 24170807
- TOS7 (Tos7p): footprinting,full identification by RNA sequencing [Yeastract]; PMID 30016623, 24170807
- ECM14: array technology/partial DNA sequence identification by hybridization,footprinting,full identification by RNA sequencing [Yeastract]; PMID 30016623, 20385592, 24170807
- IRE1: footprinting [Yeastract]; PMID 30016623, 24170807
- FPR2: array technology/partial DNA sequence identification by hybridization,footprinting,full identification by RNA sequencing,northern blot [Yeastract]; PMID 16371132, 25275008, 30016623, 9348528, 24170807
- FMP23: footprinting,full identification by RNA sequencing [Yeastract]; PMID 30016623, 24170807
- THI21: footprinting [Yeastract]; PMID 30016623, 24170807
- ALG6: footprinting,full identification by RNA sequencing [Yeastract]; PMID 30016623, 24170807
- YCX1: footprinting,full identification by RNA sequencing [Yeastract]; PMID 30016623, 24170807
- HXT7: array technology/partial DNA sequence identification by hybridization,footprinting [Yeastract]; PMID 24170807, 30016623, 16880382
- MEP2: footprinting [Yeastract]; PMID 30016623, 24170807
- LSM8: footprinting,full identification by RNA sequencing [Yeastract]; PMID 30016623, 24170807
- YHR078W: footprinting,full identification by RNA sequencing [Yeastract]; PMID 30016623, 24170807
- YMR090W: footprinting,full identification by RNA sequencing [Yeastract]; PMID 30016623, 24170807
- RPS9A: footprinting,full identification by RNA sequencing [Yeastract]; PMID 30016623, 24170807
- YPR145C-A: footprinting,full identification by RNA sequencing [Yeastract]; PMID 30016623, 24170807
- YSC84 (Ysc84p): footprinting,full identification by RNA sequencing [Yeastract]; PMID 30016623, 24170807
- IMA4: footprinting [Yeastract]; PMID 30016623, 24170807
- MBR1: footprinting [Yeastract]; PMID 30016623, 24170807
- SMA1: footprinting,full identification by RNA sequencing [Yeastract]; PMID 30016623, 24170807
- YNR066C: footprinting,full identification by RNA sequencing [Yeastract]; PMID 30016623, 24170807
- GPP2: array technology/partial DNA sequence identification by hybridization,footprinting,full identification by RNA sequencing [Yeastract]; PMID 24170807, 30016623, 16880382
- DMO1: footprinting [Yeastract]; PMID 30016623, 24170807
- ATR2: footprinting,full identification by RNA sequencing [Yeastract]; PMID 30016623, 24170807
- IAH1 (isoamyl acetate-hydrolyzing esterase): footprinting [Yeastract]; PMID 30016623, 24170807
- NGK1: footprinting,full identification by RNA sequencing [Yeastract]; PMID 30016623, 24170807
- KEG1: array technology/partial DNA sequence identification by hybridization,chromatin immunoprecipitation array,footprinting,full identification by RNA sequencing [Yeastract]; PMID 15343339, 30016623, 24170807, 16371132
- BI4: footprinting [Yeastract]; PMID 30016623, 24170807
- BDH1: array technology/partial DNA sequence identification by hybridization,footprinting,full identification by RNA sequencing [Yeastract]; PMID 24170807, 30016623, 16880382
- TRR2: footprinting,full identification by RNA sequencing [Yeastract]; PMID 30016623, 24170807
- LCL2: array technology/partial DNA sequence identification by hybridization,footprinting,full identification by RNA sequencing [Yeastract]; PMID 30016623, 24170807, 16371132
- ADD37: array technology/partial DNA sequence identification by hybridization,footprinting,full identification by RNA sequencing [Yeastract]; PMID 16371132, 25275008, 16880382, 30016623, 24170807
- YPL088W: footprinting,full identification by RNA sequencing [Yeastract]; PMID 30016623, 24170807
- YBT1: footprinting,full identification by RNA sequencing [Yeastract]; PMID 30016623, 24170807
- MTQ2: footprinting [Yeastract]; PMID 30016623, 24170807
- MYG1: footprinting,full identification by RNA sequencing [Yeastract]; PMID 30016623, 24170807
- ADH5: footprinting,full identification by RNA sequencing [Yeastract]; PMID 30016623, 24170807
- YJR027W: footprinting,full identification by RNA sequencing [Yeastract]; PMID 30016623, 24170807
- THI20: footprinting,full identification by RNA sequencing [Yeastract]; PMID 30016623, 24170807
- YHL042W: footprinting,full identification by RNA sequencing [Yeastract]; PMID 30016623, 24170807
- AXL2: footprinting,full identification by RNA sequencing [Yeastract]; PMID 30016623, 24170807
- PHM7: footprinting,full identification by RNA sequencing [Yeastract]; PMID 25275008, 30016623, 24170807
- ARG8 (acetylornithine transaminase): footprinting,full identification by RNA sequencing [Yeastract]; PMID 30016623, 24170807
- KIC1: footprinting,full identification by RNA sequencing [Yeastract]; PMID 30016623, 24170807
- YMR187C: footprinting,full identification by RNA sequencing [Yeastract]; PMID 25275008, 30016623, 24170807
- YLR031W: footprinting,full identification by RNA sequencing [Yeastract]; PMID 30016623, 24170807
- CHA1: footprinting,full identification by RNA sequencing [Yeastract]; PMID 30016623, 24170807
- STE20: footprinting,full identification by RNA sequencing [Yeastract]; PMID 30016623, 24170807
- COQ6: footprinting,full identification by RNA sequencing [Yeastract]; PMID 30016623, 24170807
- ERV25: footprinting,full identification by RNA sequencing [Yeastract]; PMID 30016623, 24170807
- DFM1: array technology/partial DNA sequence identification by hybridization,footprinting,full identification by RNA sequencing [Yeastract]; PMID 16371132, 25275008, 16880382, 30016623, 24170807, 24237754
- ULI1: array technology/partial DNA sequence identification by hybridization,chromatin immunoprecipitation array,footprinting,full identification by RNA sequencing [Yeastract]; PMID 16371132, 25275008, 15343339, 30016623, 24170807
- HBT1: footprinting [Yeastract]; PMID 30016623, 24170807
- GPM2: footprinting,full identification by RNA sequencing [Yeastract]; PMID 30016623, 24170807
- YDL211C: footprinting,full identification by RNA sequencing [Yeastract]; PMID 30016623, 24170807
- DDR48: footprinting,full identification by RNA sequencing [Yeastract]; PMID 25275008, 30016623, 24170807
